Organism: Homo sapiens
Source: miEAA, miRTarBase mature

microRNAs (115):
- hsa-let-7f-5p
- hsa-miR-106a-5p
- hsa-miR-106b-5p
- hsa-miR-1193
- hsa-miR-1233-5p
- hsa-miR-124-3p
- hsa-miR-1273h-5p
- hsa-miR-1294
- hsa-miR-1296-5p
- hsa-miR-1305
- hsa-miR-149-3p
- hsa-miR-149-5p
- hsa-miR-150-5p
- hsa-miR-15b-3p
- hsa-miR-17-5p
- hsa-miR-1827
- hsa-miR-186-3p
- hsa-miR-193b-3p
- hsa-miR-197-3p
- hsa-miR-20a-5p
- hsa-miR-20b-5p
- hsa-miR-24-3p
- hsa-miR-2467-3p
- hsa-miR-302a-3p
- hsa-miR-302b-3p
- hsa-miR-302c-3p
- hsa-miR-302d-3p
- hsa-miR-302e
- hsa-miR-30b-3p
- hsa-miR-30c-1-3p
- hsa-miR-30c-2-3p
- hsa-miR-3122
- hsa-miR-3136-3p
- hsa-miR-324-3p
- hsa-miR-331-3p
- hsa-miR-338-3p
- hsa-miR-3650
- hsa-miR-3689a-3p
- hsa-miR-3689b-3p
- hsa-miR-3689c
- hsa-miR-370-5p
- hsa-miR-372-3p
- hsa-miR-373-3p
- hsa-miR-3913-5p
- hsa-miR-3929
- hsa-miR-4257
- hsa-miR-4267
- hsa-miR-4284
- hsa-miR-4310
- hsa-miR-4316
- hsa-miR-4329
- hsa-miR-4453
- hsa-miR-4478
- hsa-miR-4481
- hsa-miR-450a-1-3p
- hsa-miR-4524a-3p
- hsa-miR-4538
- hsa-miR-4649-3p
- hsa-miR-4688
- hsa-miR-4722-5p
- hsa-miR-4728-5p
- hsa-miR-4731-5p
- hsa-miR-4745-5p
- hsa-miR-4747-5p
- hsa-miR-4768-3p
- hsa-miR-484
- hsa-miR-486-3p
- hsa-miR-490-3p
- hsa-miR-5008-5p
- hsa-miR-512-3p
- hsa-miR-518a-5p
- hsa-miR-5196-5p
- hsa-miR-519d-3p
- hsa-miR-520a-3p
- hsa-miR-520b-3p
- hsa-miR-520c-3p
- hsa-miR-520d-3p
- hsa-miR-520e-3p
- hsa-miR-520g-3p
- hsa-miR-520h
- hsa-miR-526b-3p
- hsa-miR-527
- hsa-miR-548aw
- hsa-miR-5589-5p
- hsa-miR-6507-5p
- hsa-miR-6513-5p
- hsa-miR-665
- hsa-miR-671-5p
- hsa-miR-6743-5p
- hsa-miR-6778-5p
- hsa-miR-6779-5p
- hsa-miR-6780a-5p
- hsa-miR-6785-5p
- hsa-miR-6788-5p
- hsa-miR-6799-5p
- hsa-miR-6808-5p
- hsa-miR-6814-5p
- hsa-miR-6818-5p
- hsa-miR-6821-5p
- hsa-miR-6867-5p
- hsa-miR-6871-5p
- hsa-miR-6883-5p
- hsa-miR-6893-5p
- hsa-miR-7106-5p
- hsa-miR-7155-3p
- hsa-miR-7157-5p
- hsa-miR-7160-5p
- hsa-miR-7977
- hsa-miR-8070
- hsa-miR-877-3p
- hsa-miR-887-5p
- hsa-miR-9-5p
- hsa-miR-92a-3p
- hsa-miR-93-5p
- hsa-miR-940

microRNA set: MYH9
